# Muckle-Wells syndrome

Organism: Xenopus tropicalis
Source: Alliance of Genome Resources disease annotations
Evidence codes: IEA electronic annotation

A syndrome characterized by episodic skin rash, arthralgias, and fever associated with late-onset sensorineural deafness and renal amyloidosis that has material basis in heterozygous mutation in the NLRP3 gene on chromosome 1q44.

Associated genes (4):
- LOC108644478 (NACHT, LRR and PYD domains-containing protein 14): implicated via orthology, IEA based on NLRP3 (Hsa)
- LOC100491706 (NACHT, LRR and PYD domains-containing protein 14): implicated via orthology, IEA based on NLRP3 (Hsa)
- nlrp12 (NACHT, LRR and PYD domains-containing protein 12): implicated via orthology, IEA based on NLRP3 (Hsa)
- nlrp3l (NACHT, LRR and PYD domains-containing protein 3 like): implicated via orthology, IEA based on NLRP3 (Hsa)

Identifier: DOID:0050854
Synonyms: CAPS2; cryopyrin-associated periodic syndrome 2; FAMILIAL AMYLOID NEPHROPATHY WITH URTICARIA AND DEAFNESS; MWS; neutrophilic urticaria; UDA syndrome
Parent terms: is a autosomal dominant disease; is a urticaria; is a Cryopyrin-Associated Periodic Syndromes; is a Deafness; is a amyloidosis
